# regulation of lipid biosynthetic process

Organism: Bos taurus
Source: Gene Ontology annotations
Aspect: biological process
Evidence codes: IBA biological aspect of ancestor; IEA electronic annotation; ISS sequence or structural similarity

Any process that modulates the frequency, rate or extent of the chemical reactions and pathways resulting in the formation of lipids.

Genes annotated directly (3):
- ABCA3 (ATP binding cassette subfamily A member 3): involved in, IEA
- PCK1 (phosphoenolpyruvate carboxykinase 1): involved in, IEA; ISS
- THRSP (thyroid hormone responsive): involved in, IBA; IEA

Further genes annotated to more specific terms (106):
ABCA2, ABCD2, ABHD6, ACADVL, ACSL3, AKT1, ANGPTL4, APOA4, APOA5, APOC2, APOE, AQP8, ASAH1, ASXL3, AVIL, BGLAP, BMP5, BMP6, BRCA1, C3, CD74, CGA, CHP1, CLCN2, CNEP1R1,
CREB1, CREBL2, CSN1S1, CTDNEP1, CYP7A1, DGKH, DGKQ, DKK3, EGR1, EIF6, ENPP7, ERLIN1, ERLIN2, FABP5, FAM120A, FANCD2OS, FGF1, FGF19, FGFR4, FSHB, GH1, GIP, GNAI1, GPER1, GPLD1,
GPRC6A, HTR2A, HTR2B, IFNG, IL1B, INSIG1, KAT2B, KAT5, KIF12, LDLR, LEP, LOC100126230, LPCAT3, LPGAT1, MARCHF6, MBTPS2, MIR29B-2, MLXIPL, MTOR, NME1, NR1D1, NR1H3, NR1H4, PAQR3, PDGFA,
PLA2G3, PLA2G6, PLCH2, PLIN5, PRKACA, PRKCD, PRL, PRMT3, PROX1, PTGS2, SCAP, SCARB1, SCP2, SIK1, SIRT1, SIRT2, SIRT3, SIRT4, SLC27A1, SLC45A3, SNAI1, SNAI2, SPHK2, SPSB1, SREBF1,
SREBF2, STAR, TMX1, TRIB3, UBR4, WNT4

Identifier: GO:0046890
Synonyms: regulation of lipid anabolism; regulation of lipid biosynthesis; regulation of lipid formation; regulation of lipid synthesis; regulation of lipogenesis
Parent terms: is a regulation of biosynthetic process; is a regulation of lipid metabolic process
Regulates: regulates lipid biosynthetic process
Child terms with annotated genes: regulation of triglyceride biosynthetic process (17); regulation of fatty acid biosynthetic process (29); positive regulation of lipid biosynthetic process (63); regulation of steroid biosynthetic process (42); negative regulation of lipid biosynthetic process (28); regulation of phospholipid biosynthetic process (11); regulation of sphingolipid biosynthetic process (6); regulation of retinoic acid biosynthetic process (1); regulation of diacylglycerol biosynthetic process (2)
